# SLC1A1

Organism: Homo sapiens
Source: miEAA, NPInter mature

microRNAs (17):
- hsa-miR-548e-3p
- hsa-miR-101-3p
- hsa-miR-19a-3p
- hsa-miR-186-3p
- hsa-miR-500a-3p
- hsa-miR-629-3p
- hsa-miR-4287
- hsa-miR-211-5p
- hsa-miR-141-3p
- hsa-miR-935
- hsa-miR-323b-3p
- hsa-miR-548a-3p
- hsa-miR-548g-3p
- hsa-miR-204-5p
- hsa-miR-548f-3p
- hsa-miR-200a-3p
- hsa-miR-144-3p
